# kinetochore microtubule

Organism: Dictyostelium discoideum
Source: Gene Ontology annotations
Aspect: cellular component
Evidence codes: IBA biological aspect of ancestor

Any of the spindle microtubules that attach to the kinetochores of chromosomes by their plus ends, and maneuver the chromosomes during mitotic or meiotic chromosome segregation.

Genes annotated directly (1):
- DDB_G0270150 (centrosomal protein 103 kDa): is active in, IBA

Identifier: GO:0005828
Synonyms: pole-to-kinetochore microtubule
Parent terms: is a spindle microtubule
